AGCUUUG
Mus musculus, miEAA, miRBase Seed family mature

microRNAs (2):
- mmu-miR-3101-3p
- mmu-miR-7223-5p
